Organism: Rattus norvegicus
Source: TFLink, small- and large-scale evidence

Targets (10):
Agbl3 Amotl2 Cdk5rap2 Ehbp1 Mkks Mme Mpz Slx4ip Syde1 Usp31

Transcription factor: Zbtb18 (zinc finger and BTB domain containing 18)
